Phenotype: Ureteral hypoplasia
Species: Homo sapiens
Database: Human Phenotype Ontology gene annotations
Description: Underdevelopment of the ureter.
Identifier: HP:0032464
Synonyms: Hypoplasia of the ureter; Ureter hypoplasia
Parent terms: is a Abnormal ureter morphology

Genes with this phenotype in their diseases (4):
- ALG9 (ALG9 alpha-1,2-mannosyltransferase): ALG9-CDG (ORPHA:79328, occasional)
- FAAP100 (FA core complex associated protein 100): Fanconi anemia complementation group X (OMIM:621258, 1/2)
- KIF14 (kinesin family member 14): lethal fetal cerebrorenogenitourinary agenesis/hypoplasia syndrome (OMIM:616258, 2/4)
- PIGN (phosphatidylinositol glycan anchor biosynthesis class N): multiple congenital anomalies-hypotonia-seizures syndrome 1 (OMIM:614080, very rare)
